Set: Glutamic Acid
Species: Homo sapiens
Database: Enrichr library Metabolomics Workbench Metabolites 2022
Set type: enzymes and proteins linked to a metabolite
Resource: https://www.metabolomicsworkbench.org/

Genes (42):
- NADSYN1 (NAD synthetase 1)
- GOT2 (glutamic-oxaloacetic transaminase 2)
- CTPS1 (CTP synthase 1)
- GLS2 (glutaminase 2)
- GFPT2 (glutamine--fructose-6-phosphate transaminase 2)
- GPT (glutamic--pyruvic transaminase)
- GLUL (glutamate-ammonia ligase)
- BCAT2 (branched chain amino acid transaminase 2)
- AASS (aminoadipate-semialdehyde synthase)
- CAD (carbamoyl-phosphate synthetase 2, aspartate transcarbamylase, and dihydroorotase)
- FTCD (formimidoyltransferase cyclodeaminase)
- CTPS2 (CTP synthase 2)
- ALDH4A1 (aldehyde dehydrogenase 4 family member A1)
- ASNS (asparagine synthetase (glutamine-hydrolyzing))
- GAD2 (glutamate decarboxylase 2)
- GCLM (glutamate-cysteine ligase modifier subunit)
- TAT (tyrosine aminotransferase)
- ABAT (4-aminobutyrate aminotransferase)
- OAT (ornithine aminotransferase)
- GAD1 (glutamate decarboxylase 1)
- GGT7 (gamma-glutamyltransferase 7)
- GLS (glutaminase)
- GPT2 (glutamic--pyruvic transaminase 2)
- GGT6 (gamma-glutamyltransferase 6)
- GFPT1 (glutamine--fructose-6-phosphate transaminase 1)
- NAGS (N-acetylglutamate synthase)
- GMPS (guanosine monophosphate synthase)
- PSAT1 (phosphoserine aminotransferase 1)
- GLUD1 (glutamate dehydrogenase 1)
- GOT1 (glutamic-oxaloacetic transaminase 1)
- EARS2 (glutamyl-tRNA synthetase 2, mitochondrial)
- PFAS (phosphoribosylformylglycinamidine synthase)
- GGH (gamma-glutamyl hydrolase)
- GGT5 (gamma-glutamyltransferase 5)
- AGXT (alanine--glyoxylate aminotransferase)
- FPGS (folylpolyglutamate synthase)
- GCLC (glutamate-cysteine ligase catalytic subunit)
- GGT1 (gamma-glutamyltransferase 1)
- AGXT2 (alanine--glyoxylate aminotransferase 2)
- BCAT1 (branched chain amino acid transaminase 1)
- OPLAH (5-oxoprolinase, ATP-hydrolysing)
- PPAT (phosphoribosyl pyrophosphate amidotransferase)
